Reflex, Gag, Absent
Homo sapiens, DisGeNET, curated associations

UMLS: C0234784
Class: Finding

Associated genes (5):
- ABAT (4-aminobutyrate aminotransferase): score 0.30; CTD; 1 papers
- CHRNB2 (cholinergic receptor nicotinic beta 2 subunit): score 0.30; CTD; 1 papers
- PMP22 (peripheral myelin protein 22): score 0.30; CTD; 1 papers
- ATXN7 (ataxin 7): score 0.30; CTD; 1 papers
- TTPA (alpha tocopherol transfer protein): score 0.30; CTD; 1 papers
